PMC9630632-Table1.XLSX-diff Exp genes-Group 1 Vs 2 AND Group 1 Vs 3 NOT Group 2 Vs 3 NR4A2
Homo sapiens, Enrichr library Rummagene transcription factors

Study: PMC9630632
Set type: gene sets mined from supplementary tables of open-access papers
Resource: https://rummagene.com/

Genes (13):
- ARPP21 (cAMP regulated phosphoprotein 21)
- CELF4 (CUGBP Elav-like family member 4)
- COL2A1 (collagen type II alpha 1 chain)
- DDC (dopa decarboxylase)
- DPYSL5 (dihydropyrimidinase like 5)
- FGG (fibrinogen gamma chain)
- GNG4 (G protein subunit gamma 4)
- HRH3 (histamine receptor H3)
- NTSR2 (neurotensin receptor 2)
- OGDHL (oxoglutarate dehydrogenase L)
- TMEM151A (transmembrane protein 151A)
- TMEM178B (transmembrane protein 178B)
- UNC80 (unc-80 subunit of NALCN channel complex)
